Organism: Homo sapiens
Source: miEAA, miRTarBase mature

microRNAs (19):
- hsa-miR-3613-3p
- hsa-miR-3622a-5p
- hsa-miR-1323
- hsa-miR-6791-3p
- hsa-miR-4474-5p
- hsa-miR-4662a-5p
- hsa-miR-4272
- hsa-miR-548an
- hsa-miR-27a-3p
- hsa-miR-4668-5p
- hsa-miR-124-3p
- hsa-miR-6829-3p
- hsa-miR-210-3p
- hsa-miR-6074
- hsa-miR-7159-3p
- hsa-miR-449b-3p
- hsa-miR-4482-3p
- hsa-miR-548o-3p
- hsa-miR-27b-3p

microRNA set: FCHSD2
